positive regulation of T cell activation via T cell receptor contact with antigen bound to MHC molecule on antigen presenting cell (GO:2001190)
Mus musculus, miEAA, GO Annotations indirect mature

microRNAs (2):
- mmu-miR-301b-3p
- mmu-miR-541-5p
